# CHEMBL213312

Organism: Homo sapiens
Source: DSigDB
Evidence: Therapeutic Target Database

Inhibitor (4):
- GLRA1 (glycine receptor alpha 1)
- GABRB2 (gamma-aminobutyric acid type A receptor subunit beta2)
- GABRG2 (gamma-aminobutyric acid type A receptor subunit gamma2)
- GLRB (glycine receptor beta)
